# PI-3K cascade:FGFR4

Organism: Rattus norvegicus
Source: Reactome, Enrichment Map gene sets
Note: members projected from human orthologs

Genes (20):
- Fgf1 (fibroblast growth factor 1)
- Fgf16 (fibroblast growth factor 16)
- Fgf17 (fibroblast growth factor 17)
- Fgf18 (fibroblast growth factor 18)
- Fgf19 (fibroblast growth factor 19)
- Fgf2 (fibroblast growth factor 2)
- Fgf20 (fibroblast growth factor 20)
- Fgf23 (fibroblast growth factor 23)
- Fgf4 (fibroblast growth factor 4)
- Fgf6 (fibroblast growth factor 6)
- Fgf8 (fibroblast growth factor 8)
- Fgf9 (fibroblast growth factor 9)
- Fgfr4 (fibroblast growth factor receptor 4)
- Frs2 (fibroblast growth factor receptor substrate 2)
- Gab1 (GRB2-associated binding protein 1)
- Grb2 (growth factor receptor bound protein 2)
- Klb (klotho beta)
- Pik3ca (phosphatidylinositol-4,5-bisphosphate 3-kinase, catalytic subunit alpha)
- Pik3r1 (phosphoinositide-3-kinase regulatory subunit 1)
- Ptpn11 (protein tyrosine phosphatase, non-receptor type 11)

Identifier: 10184795
